neurotrophin binding
Danio rerio, Gene Ontology annotations

Binding to a neurotrophin, any of a family of growth factors that prevent apoptosis in neurons and promote nerve growth.

Identifier: GO:0043121
Synonyms: neurotrophic factor binding
Parent terms: is a growth factor binding
Child terms with annotated genes: brain-derived neurotrophic factor binding (1); nerve growth factor binding (2)
Aspect: molecular function
Evidence codes: IBA biological aspect of ancestor

Genes annotated directly (3):
- ntrk1 (neurotrophic tyrosine kinase, receptor, type 1): enables, IBA
- ntrk3a (neurotrophic tyrosine kinase, receptor, type 3a): enables, IBA
- ntrk3b (neurotrophic tyrosine kinase, receptor, type 3b): enables, IBA

Further genes annotated to more specific terms (3):
- ngfra (nerve growth factor receptor a (TNFR superfamily, member 16))
- ntrk2b (neurotrophic tyrosine kinase, receptor, type 2b)
- nradd (neurotrophin receptor associated death domain)
